Organism: Homo sapiens
Source: Enrichr library ARCHS4 TFs Coexp
Set type: genes whose expression correlates most with the named gene across public RNA-seq samples
Resource: http://amp.pharm.mssm.edu/archs4

Genes (299):
TRADD, LY6E, NCF4, MPEG1, LAPTM5, USP18, SH2D1B, PARP9, APOL3, MVP, STXBP2, XAB2, AP5B1, MOB3A, LSP1, GRB2, TNFRSF10C, ARAP1, AQP9, CD80, NCF1, NCF1B, VASP, TRANK1, ADPRH,
GBP2, APOBEC3A, OAS3, GIMAP8, TAGLN2, MGAT1, HELZ2, TMEM140, DPEP2, TMEM131L, NLRC5, TNIP1, MMP25, SMAP2, GMIP, LYN, WIPF1, STX11, HERC6, ZC3H12A, STK11IP, TYMP, FCGR3A, SIRPB1, EHD1,
ITGB2, CMTM6, DHX58, SIGLEC7, HLA-E, RAB4B, IDO1, LRSAM1, NLRC4, TNFRSF1B, HK3, TRPC4AP, SLAMF7, RAB35, RAB24, IFIH1, RP11-521C10.1, GBP1, HCLS1, RASSF5, S1PR4, LINGO3, PLEKHO2, CYBA, SP110,
RNF19B, GTPBP1, OAS1, BATF2, RNF149, CSF2RB, TLR1, SH3BP1, DOK3, ARHGAP30, CHTF8, TRAF1, SBNO2, MYD88, OGFR, STK17A, MED15, TLR8, IKBKE, TDRD7, LAP3, MYO1F, CD53, EGLN2, WAS,
IFI44, OAZ1, SH2B2, WWP2, TNFRSF14, TRIM21, SAMD9L, GNAI2, HAPLN3, LIMK2, ELL, CD37, TNFAIP2, PML, EFHD2, IL4I1, OASL, NFAM1, ABTB1, CD200R1, ADAM8, OSCAR, ZBTB7B, ARHGAP27, PTAFR,
FGD2, MX2, SIGLEC5, GLT1D1, ISY1-RAB43, TNFSF10, XPO6, PRKCD, SPI1, NADK, HLA-DRB1, PIM3, ARHGAP45, SGSH, SNX20, GBP5, THEMIS2, UNC93B1, SECTM1, UNC13D, HCK, NCF1C, OR52K3P, CCDC121, TICAM1,
IL17RA, RIPOR2, CD40, PTPN6, STAT2, CD74, PARP14, STK40, IFIT2, TCIRG1, LGALS9, RHOG, PRMT2IP, LITAF, PLEKHF1, WARS1, HERC5, CMTR1, FMNL1, ADGRE1, CCR7, TRIM22, CMPK2, ARSA, CASP1,
OR2W6P, IFIT1, CXCR1, SHKBP1, PARP10, CCR1, ZDHHC18, SIGLEC9, PPM1M, P2RY8, TAP1, IRF5, TLR7, HCAR2, FPR1, HLA-C, CORO1A, FGR, FGD3, NCF2, SELL, CYTH1, IRF2, N4BP1, PPP1R18,
CCR6, ISG20, IL10RA, RFTN1, MSRB1, CSK, CXCL11, RIGI, STAT6, R3HDM4, HCG4P7, GIMAP1-GIMAP5, CEACAM3, DEF6, FPR2, APBB1IP, RSAD2, NMI, RPS6KA1, IFI35, SH2D3C, FCGR3B, MYO1G, ARHGAP9, CD274,
NFKB2, SASH3, LRRC25, UBE2L6, NUDT16L2P, GBP4, JAML, KCTD5, CDC42SE1, TLR2, RP11-355K23B.1, PARP12, LILRB1, LRP10, PIK3CD, RGS19, LILRB2, ADGRE5, PIK3R5, NFKB1, NINJ1, BCL3, CYTH4, SAMD9, FFAR2,
HLA-A, SIPA1, GSDMD, NOD2, DTX3L, VSIR, SIGLEC14, CXCR2, LCP1, USP39, CIMAP1B, KIAA0040, P2RY13, DDX60L, HECTD3, ADGRG3, LIMD2, IRF7, FERMT3, IRF1, GPSM3, CXCL10, PILRA, XXBAC-BPG246D15.9, LILRA6,
ZNFX1, ARRB2, HLA-B, PREX1, CYBC1, ALOX5, MNDA, MX1, TYK2, EPSTI1, SIGLEC1, LILRB3, TRIM25, TAP2, PRKD2, UCP2, ADAR, RELB, IRF9, AC018755.18, STAT1, EVI2B, IFIT3, CTSS

Gene set: TRAFD1 human tf ARCHS4 coexpression
